Bed nuclei of the stria terminalis, posterior division, transverse nucleus
Mus musculus, Enrichr library Allen Brain Atlas

Set type: genes expressed above or below the brain average in a brain structure
Resource: http://www.brain-map.org/

Up-regulated or higher (301):
Stx11, Trex1, Rwdd2a, Apln, Rps21, S1pr3, Nudt11, Set, Magel2, Pfdn5, Il36a, MZT2A, Exoc7, C12ORF10, Syt6, Cbx5, Pmch, Sh3gl3, Gabrg3, Pdzrn4, Ddx39b, Ctnnb1, Ebf2, Glra2, Ncam1,
Slc17a8, Adgrg1, Nrp2, Mb, Iqce, Hspe1, Mest, Ppm1m, KIAA1024L, Ucn3, Fam53a, Spint2, Ptges, Eif3m, Sema3c, Kcnk18, Fmo5, Gabrq, Ptprg, Oprk1, Tfap2e, Pdyn, Kazn, Gprasp1, Glyr1,
Fgf2, Tmed5, Resp18, Mesd, Sec61a2, Sack1b, Ndufa12, Copg2, Aamp, Mrgprd, Ezr, Nup37, Il1rl2, Oxt, Trim55, Ttc3, Vat1l, Tmem35a, Eef1b2, Plaur, Nrp1, Timp2, Ascl1, Ebna1bp2, C4ORF29,
Cop1, Camk2d, Ripk3, Rimklb, Ceacam20, Adamts18, Cdc42ep4, Ppih, Bhlhb9, Erp29, Cd1d1, Dock2, Aldh1b1, Cdk18, Epm2aip1, Rab27b, Otof, Rgs17, Gad2, N4bp1, Peg10, Gtf3c6, Phf14, Slc30a5, Cdkn2c,
Slc40a1, Galr1, Pcdh18, Ubl4b, Gnai2, Gucy2c, Gdpd2, ZNF483, Chrna10, LOC728392, Pnck, Gfra1, Pnoc, Zcchc12, Rps15, Ctss, Sytl4, Nr2f1, Gabrg1, Scn5a, Krt6b, Cadm1, Baiap3, Syt10, Ar,
Hap1, Lrrtm2, Crb1, Thnsl2, Rgs2, Lypd1, Oprl1, Sorcs3, Whrn, Slc9a6, Lin7c, Npff, Dock6, Pcdh11x, Fstl5, Htr7, Sema4d, Sfxn1, Tab3, Alox15, Nts, Thbs3, Prlr, Crim1, Tmem229a,
Rbm27, Txndc5, C1ORF123, Depdc7, Gpr22, Fen1, Ece2, Ngb, Gpr62, Cadps2, Tnrc6a, Pcsk1n, Dock10, Pnma8b, Arvcf, Pgrmc1, Gpr17, Pdgfra, Pex7, Fxyd6, Hirip3, Apobec4, Snx31, Sh2d3c, Zdbf2,
Hectd3, Zbtb7b, Syce1, Sec22a, Nenf, Gpx3, Sh3kbp1, Arl6, Dennd2c, Zfp667, Tmem179, Slc32a1, Adcy6, Zmym6, Nsfl1c, Npl, Gpr101, Hes5, Col2a1, Ap4m1, Esr2, Vat1, Nt5c1b, Golga4, Armc2,
Rgs20, Tbc1d16, C7ORF34, Ddx52, Gal, Gad1, Msln, Rpl35a, Galnt5, Dbr1, Tmem215, Tro, Dpy19l2, Pabpn1, Sox4, Rcn1, Tmem59l, Msx2, Hacl1, Snrnp35, Sash3, Cpne2, Pias2, Cd99l2, Dlx6,
Trpm5, Rpl13a, Rxfp3, Pkdrej, C22ORF23, Mttp, Pcdh8, Rnf133, Spata19, Grb10, Atxn10, Isyna1, Prkg1, Lsm10, Esyt3, Daam1, Cenph, Esr1, Col25a1, Haus6, Crh, Slc7a6, Tac2, Dop1a, Plagl1,
Trh, Or51a7, Lhfpl4, Usp11, Wnt3a, Rtl1, Pcca, Hydin, LOC101929469, Nrsn2, Gabrb1, Gpc3, Nudt4, Tmem86a, Ces4a, Cd209a, Hoxb8, Phka1, Fpgs, Wdr6, Rhbdd2, Rbbp9, Ankrd27, Nipal2, Wfs1,
Ecel1, Fbxo10, Ca13, Xpr1, Slc12a1, C11ORF94, Pea15a, Bex4, Hoxb9, Grik1, Txndc2, Coq8b, Erbb4, Guca1a, Zc3h12d, Zfp217, Hmgxb3, Pak3, Avp, Spcs2, Tsr2, Gtf2h2, Myo1a, Pcdh17, Cdc27,
Ndn

Down-regulated or lower (300):
Abhd16b, Abhd6, Acsm4, Acss3, Adam18, Adam2, Adamts10, Adamts20, Adat2, Adgrf2, Aff1, Alg1, Anapc13, Ankmy1, Aoc2, Arhgap9, Arhgef37, Asb12, Ascc3, Asf1a, Atp10b, B3galt4, B3gnt7, Best2, Birc7,
Bmp5, Bpifc, C10ORF11, C12ORF42, C12ORF60, C16ORF93, C17ORF64, C17ORF67, C18ORF54, C1ORF85, C1ra, C2ORF76, C3, C8b, C8ORF59, Cblc, Ccdc39, Ccdc89, Ccno, Cd164l2, Cd177, Cd69, Cd96, Cdyl2, Cenpq,
Cep192, Cep57, Chek2, Chrna1, Cib3, Ckmt2, Cln3, Clybl, CMTM2, Cntf, Col5a3, Coq6, Coq9, Cox16, Crisp1, Crppa, Csnk1g3, Ctla4, Ctse, Cwf19l2, Cyb5rl, Cyp39a1, Dapl1, Dcaf4, Dcx,
Ddx20, Ddx59, Dennd3, Dhps, Dmrtb1, Dmrtc2, Dnaja1, Dnase1, Dock3, Dolk, Duox1, Eif2ak1, Faim, Fam110d, Fbxo5, Fgf5, Fmo4, Foxo4, Frat2, Fsip1, Gab3, Gdf10, Gja8, Glb1, Gml,
Gnmt, Golph3l, Gprc6a, Gramd2a, Gzma, H2bc7, Hacd4, Hapln2, Has3, Hc, Hebp2, Hemk1, Hes2, Hif1an, HIST2H3A, Hmgcll1, Hoxc4, Hspb6, Hspbap1, Ift54, Il1r2, Il4i1, Incenp, Ino80d, Invs,
Ipp, Iqck, Kank4, Katnb1, Kcnn1, KIAA0196, KIAA0825, Kif13b, Klf11, Krt73, Lias, Lipn, LOC101928761, Loxl1, Lpar3, Lrrc14b, Mab21l3, Mad2l1bp, Mageb5, Map2k2, Matcap1, Mbd1, Mcm9, Med22, Meox1,
Mepe, Mex3a, Mindy3, Mob3a, Morn5, Mreg, Mrpl11, Mucl3, Naa20, Naa50, Napsa, Nexn, Nkpd1, Nlrp2, Nlrp4e, Nme8, Nmnat1, Nod2, Nol10, Nop10, Notum, Npas3, Nras, Nrn1l, Nudt5,
Nup133, Nup54, Or1j1, Or4e2, Or52d1, Osgin1, Ostn, Oxnad1, Pacrg, Pacsin3, Padi1, Paqr3, Parp4, Pcdha2, Pcdhgb7, Pdhx, Pggt1b, Ggt1, Pias3, Pigb, Pin1, Pip4p2, Pipox, Plac1, Plekhg6, Pnpla5,
Pparg, Ppil3, Prdx4, Prrg4, Prss38, Prss56, Psd4, Pgf, Ptgis, Qprt, Rab2b, Rab32, Rab34, Rabl3, Rasl12, Rbl2, Pan2, REG1A, Rgsl1, Rhoh, Rnase13, Rnf185, Rp1, Rp1l1, Rpa1,
Rtel1, Rtp2, Scgb3a1, Selenoi, Sh2d4a, Slamf9, Slc22a16, Slc25a20, Slc25a46, Slc43a1, Snap23, Snx11, Socs4, Spata20, Spice1, Spred2, Stk3, Sult2b1, Taar2, Tada1, Tada2a, Tanc1, Tarm1, TAS2R16, Tbc1d12,
Tcaf2, Tespa1, Tg, Thap1, Tmem101, Tmem139, Tmem205, Tmem208, Tmem219, Tmem221, Tmem239, Tmem60, Tmem79, Tmem87a, Tmprss6, Tnfsf13b, Tnk1, Trim10, Trmt9b, Ttc23l, Tubd1, Uap1l1, Ucp2, Upk1a, Upk3b,
Urb2, Usp44, Usp51, Utp14a, Utp3, Vgll4, Vnn1, Vsig8, Wiz, Xrcc2, Ythdf1, Zbtb42, Zbtb48, Zfand2b, Zfp382, Zfp69, Zfp90, Zic2, ZNF175, ZNF471, ZNF559-ZNF177, ZNF585A, Zranb3, Zscan30
